Organism: Mus musculus
Source: miEAA, miRTarBase mature

microRNAs (1):
- mmu-miR-541-5p

microRNA set: Rtn4ip1
